GO term: histone deacetylase inhibitor activity
Species: Caenorhabditis elegans
Database: Gene Ontology annotations
Description: Binds to and stops, prevents or reduces the activity of histone deacetylase, which catalyzes of the removal of acetyl groups from histones, proteins complexed to DNA in chromatin and chromosomes.
Identifier: GO:0046811
Parent terms: is a enzyme inhibitor activity; is a histone deacetylase regulator activity
Aspect: molecular function
Evidence codes: IDA direct assay

Genes annotated directly (1):
- kin-29 (Serine/threonine-protein kinase kin-29): enables, IDA (has input hda-4) PMID:17170704
